Organism: Homo sapiens
Source: Human Protein Atlas (part 2 of 3)

Genes, continued:
- GPS2: (cell type enriched, 3725198.5 Intensity)
- TOPBP1: (cell type enhanced, 218002.9 Intensity)
- CENPM: (cell type enriched, 354403.2 Intensity)
- CHEK1: (cell type enriched, 698982.5 Intensity)
- MACIR: (group enriched, 340517.7 Intensity)
- PSRC1 (proline and serine rich coiled-coil 1): (group enriched, 392007.2 Intensity)
- TRMT10A: (group enriched, 293359.0 Intensity)
- IGLON5: (group enriched, 2716737.9 Intensity)
- RNASEH2B: (group enriched, 5659162.4 Intensity)
- ZNF564: (cell type enriched, 435987.5 Intensity)
- THAP9: (cell type enriched, 92724.1 Intensity)
- PABIR2: (group enriched, 543295.4 Intensity)
- CACTIN (cactin, spliceosome C complex subunit): (cell type enhanced, 48306.7 Intensity)
- SMARCAD1: (cell type enhanced, 525195.5 Intensity)
- USP36: (group enriched, 192834.2 Intensity)
- RBFOX2: (group enriched, 788508.2 Intensity)
- C6orf89: (cell type enhanced, 830464.9 Intensity)
- MMP14: (cell type enhanced, 882105.4 Intensity)
- ZNF277: (group enriched, 54773.5 Intensity)
- NECTIN1: (group enriched, 2273006.3 Intensity)
- ATAD5: (cell type enriched, 208757.4 Intensity)
- PRR15: (cell type enriched, 5102360.5 Intensity)
- ZNF449: (cell type enriched, 59415.8 Intensity)
- L3MBTL4: (cell type enriched, 109546.6 Intensity)
- UST: (group enriched, 1062845.5 Intensity)
- ZNF358: (cell type enriched, 6043099.8 Intensity)
- MEX3C: (cell type enriched, 4832854.0 Intensity)
- ERI1: (cell type enhanced, 1103170.1 Intensity)
- MED16: (cell type enhanced, 1600210.4 Intensity)
- PUS3: (cell type enhanced, 385906.2 Intensity)
- EHMT2: (cell type enhanced, 2099734.2 Intensity)
- ZNF623: (cell type enriched, 5115.9 Intensity)
- MVB12A: (group enriched, 87013.6 Intensity)
- GZF1: (group enriched, 41577.8 Intensity)
- PRPH (peripherin): (cell type enhanced, 6837243.4 Intensity)
- NATD1: (cell type enhanced, 97943.1 Intensity)
- DENND2A (DENN domain containing 2A): (cell type enriched, 2298778.4 Intensity)
- FOXP1: (group enriched, 32714223.9 Intensity)
- JAGN1: (cell type enhanced, 692272.7 Intensity)
- PWWP2A: (cell type enhanced, 831486.9 Intensity)
- MEA1 (male-enhanced antigen 1): (group enriched, 162545.6 Intensity)
- ELL3 (elongation factor for RNA polymerase II 3): (cell type enhanced, 7590.1 Intensity)
- CEP55: (group enriched, 690548.7 Intensity)
- WFS1 (wolframin ER transmembrane glycoprotein): (cell type enhanced, 34524611.9 Intensity)
- YBX1: (cell type enhanced, 27904805.3 Intensity)
- NEK8: (group enriched, 159083.4 Intensity)
- KAT2A: (cell type enhanced, 2090106.7 Intensity)
- C14orf119: (cell type enriched, 253526.7 Intensity)
- FHOD3: (cell type enhanced, 14499493.2 Intensity)
- HDAC8: (cell type enhanced, 875466.7 Intensity)
- RBBP8: (group enriched, 286767.2 Intensity)
- CD276: (cell type enhanced, 108570.7 Intensity)
- BCAR3: (cell type enhanced, 3867558.5 Intensity)
- PDGFRL: (cell type enriched, 472821.0 Intensity)
- RESF1: (group enriched, 21893.1 Intensity)
- POFUT4: (cell type enhanced, 1918209.4 Intensity)
- ZNF217 (zinc finger protein 217): (group enriched, 1001278.2 Intensity)
- ZNF268: (cell type enriched, 106829.8 Intensity)
- ZBED6: (group enriched, 1623.3 Intensity)
- MPPED2: (cell type enriched, 2027803.7 Intensity)
- UBE2C: (cell type enriched, 3154285.4 Intensity)
- PRMT1: (cell type enhanced, 55517832.7 Intensity)
- LIX1L: (cell type enriched, 599364.5 Intensity)
- ZNF319: (cell type enriched, 39830.9 Intensity)
- ZNF574: (cell type enhanced, 878313.1 Intensity)
- GINS2: (cell type enriched, 102777.8 Intensity)
- HSD17B1: (cell type enriched, 17068572.2 Intensity)
- UBR7: (cell type enhanced, 2854283.1 Intensity)
- TCTN1: (group enriched, 681208.1 Intensity)
- DEDD: (group enriched, 401354.6 Intensity)
- MTHFD1L: (cell type enhanced, 12426422.8 Intensity)
- DVL2: (cell type enhanced, 184678.7 Intensity)
- SACK1D: (cell type enriched, 58748.9 Intensity)
- PDE9A: (cell type enriched, 348312.4 Intensity)
- NACC1: (cell type enhanced, 7774033.9 Intensity)
- STAMBPL1: (cell type enhanced, 643271.5 Intensity)
- RAD54L2: (cell type enhanced, 5253848.6 Intensity)
- HMGB2: (cell type enhanced, 55112213.1 Intensity)
- DACT1: (cell type enriched, 138964.7 Intensity)
- ZNF791 (zinc finger protein 791): (cell type enriched, 3047.4 Intensity)
- CHEK2: (group enriched, 877632.9 Intensity)
- ZNF613 (zinc finger protein 613): (cell type enriched, 6470.8 Intensity)
- TCF7L1: (cell type enriched, 54669.5 Intensity)
- CRCP: (cell type enriched, 26327.6 Intensity)
- RLF: (group enriched, 275639.0 Intensity)
- BRD7: (cell type enhanced, 1206634.6 Intensity)
- DHX16: (cell type enhanced, 7795010.5 Intensity)
- ZNF280D: (group enriched, 76954.2 Intensity)
- MKX: (cell type enriched, 162028.4 Intensity)
- LYAR: (cell type enhanced, 2176370.8 Intensity)
- CHAMP1: (cell type enhanced, 24498555.6 Intensity)
- CLASRP: (group enriched, 1526755.2 Intensity)
- FLYWCH2: (cell type enhanced, 2187934.4 Intensity)
- XPO6: (cell type enhanced, 1915872.2 Intensity)
- ING2 (inhibitor of growth family member 2): (cell type enhanced, 64886.4 Intensity)
- SERGEF: (group enriched, 100554.8 Intensity)
- RTTN: (group enriched, 263137.8 Intensity)
- ZNF768: (cell type enhanced, 593158.9 Intensity)
- AGGF1: (group enriched, 142443.2 Intensity)
- AMOTL2: (cell type enriched, 1469960.8 Intensity)
- RBMXL1: (group enriched, 329070.4 Intensity)
- MND1 (meiotic nuclear divisions 1): (cell type enriched, 19290.8 Intensity)
- CNOT6: (cell type enriched, 284099.6 Intensity)
- MCM5: (group enriched, 52403874.8 Intensity)
- QSOX2: (group enriched, 3411016.2 Intensity)
- N4BP2: (cell type enriched, 448367.2 Intensity)
- ZNF625: (cell type enriched, 66536.6 Intensity)
- NAA40: (cell type enhanced, 725609.0 Intensity)
- SP2: (group enriched, 742501.0 Intensity)
- ARHGEF28: (cell type enhanced, 9092909.8 Intensity)
- NYNRIN: (cell type enhanced, 1144529.4 Intensity)
- ZMYM3: (cell type enriched, 4064641.2 Intensity)
- POFUT2 (protein O-fucosyltransferase 2): (cell type enhanced, 7645472.5 Intensity)
- DXO: (group enriched, 125796.8 Intensity)
- MED21: (cell type enhanced, 207942.0 Intensity)
- PAG1 (phosphoprotein membrane anchor with glycosphingolipid microdomains 1): (cell type enhanced, 968542.1 Intensity)
- LLPH: (cell type enriched, 5730.4 Intensity)
- GDF3: (cell type enriched, 909390.5 Intensity)
- ZC3HAV1L: (cell type enhanced, 685543.8 Intensity)
- CHLSN: (cell type enhanced, 11805090.3 Intensity)
- HMG20B: (group enriched, 386531.7 Intensity)
- DHCR7: (cell type enhanced, 21063863.5 Intensity)
- ZNF646 (zinc finger protein 646): (group enriched, 7868.1 Intensity)
- SLC19A1: (group enriched, 387491.4 Intensity)
- EIF1AD (eukaryotic translation initiation factor 1A domain containing): (cell type enhanced, 903178.8 Intensity)
- PPP1R13B: (cell type enriched, 4656936.9 Intensity)
- PHC2 (polyhomeotic homolog 2): (cell type enhanced, 3883139.5 Intensity)
- RYBP (RING1 and YY1 binding protein): (cell type enhanced, 1307581.1 Intensity)
- HOMER3 (homer scaffold protein 3): (cell type enhanced, 21546100.3 Intensity)
- KLHL9: (cell type enhanced, 147433.2 Intensity)
- PPP2R3B: (group enriched, 889569.3 Intensity)
- SANBR: (group enriched, 89841.2 Intensity)
- EDARADD: (group enriched, 51252.9 Intensity)
- SUV39H1 (SUV39H1 histone lysine methyltransferase): (group enriched, 7554.7 Intensity)
- CMSS1: (cell type enhanced, 897097.1 Intensity)
- KIAA0753: (group enriched, 134567.9 Intensity)
- NCAPG (non-SMC condensin I complex subunit G): (group enriched, 2998947.9 Intensity)
- ZNF580: (cell type enriched, 12171.8 Intensity)
- SUFU: (group enriched, 58905.7 Intensity)
- SAPCD2: (cell type enriched, 3971.6 Intensity)
- CRTC3: (cell type enhanced, 3136617.8 Intensity)
- CENPI: (group enriched, 643154.1 Intensity)
- SNX21: (cell type enhanced, 2055910.7 Intensity)
- CENPQ: (cell type enriched, 82976.7 Intensity)
- FBXO46: (cell type enhanced, 77883.0 Intensity)
- JCAD: (cell type enhanced, 35071408.4 Intensity)
- CARD10 (caspase recruitment domain family member 10): (cell type enhanced, 232994.7 Intensity)
- RTF1: (cell type enhanced, 40616073.6 Intensity)
- MNT: (cell type enhanced, 90223.6 Intensity)
- BICRA: (cell type enriched, 12105388.4 Intensity)
- PTAR1: (cell type enhanced, 3129262.0 Intensity)
- RAB43: (cell type enhanced, 3752089.3 Intensity)
- COPS7B: (cell type enhanced, 4004657.1 Intensity)
- MED25: (group enriched, 306850.3 Intensity)
- CAPN15: (cell type enhanced, 270387.1 Intensity)
- PUS7: (cell type enhanced, 2114957.6 Intensity)
- FLYWCH1: (cell type enhanced, 137617.6 Intensity)
- DTL: (cell type enriched, 1014440.9 Intensity)
- FSHR: (cell type enriched, 36412.9 Intensity)
- RPAP2: (group enriched, 209468.3 Intensity)
- VIRMA (vir like m6A methyltransferase associated): (cell type enhanced, 7688884.0 Intensity)
- IL10RB: (group enriched, 430843.8 Intensity)
- SLC26A2: (group enriched, 1507599.9 Intensity)
- ZMYM1: (group enriched, 268019.9 Intensity)
- TAF12: (cell type enhanced, 314484.2 Intensity)
- OTUD3: (group enriched, 23807.0 Intensity)
- ZNF8: (cell type enriched, 336253.4 Intensity)
- ZEB2: (group enriched, 491104.0 Intensity)
- SUMO2: (cell type enhanced, 429947.2 Intensity)
- FADS1: (group enriched, 571523.3 Intensity)
- TBC1D31 (TBC1 domain family member 31): (group enriched, 1697732.1 Intensity)
- KAT6B: (group enriched, 78837.2 Intensity)
- CDCA2: (cell type enriched, 67045.9 Intensity)
- SEPTIN10: (cell type enhanced, 16081208.1 Intensity)
- PSG2: (group enriched, 42346854.1 Intensity)
- GKAP1: (group enriched, 451348.8 Intensity)
- TMEM17: (group enriched, 189638.4 Intensity)
- ZMAT5: (group enriched, 1169074.4 Intensity)
- MSH2: (cell type enhanced, 115443446.1 Intensity)
- MAGED2: (cell type enriched, 105419062.7 Intensity)
- ANKRD45: (group enriched, 692291.6 Intensity)
- ISLR: (group enriched, 1473109.7 Intensity)
- BRD3: (cell type enhanced, 3753804.5 Intensity)
- N4BP2L2: (cell type enhanced, 523407.8 Intensity)
- ARHGAP42: (cell type enhanced, 2025124.0 Intensity)
- FAM204A: (cell type enriched, 2372471.1 Intensity)
- PRIM1: (group enriched, 814569.2 Intensity)
- NUSAP1: (group enriched, 4011426.2 Intensity)
- TRIM13: (cell type enriched, 34556.1 Intensity)
- RERE: (cell type enhanced, 946083.4 Intensity)
- C1orf122: (cell type enhanced, 246834.9 Intensity)
- AVEN: (group enriched, 670880.2 Intensity)
- DHX40 (DEAH-box helicase 40): (cell type enhanced, 2148301.1 Intensity)
- RSF1: (cell type enhanced, 4447992.8 Intensity)
- SNRNP48: (group enriched, 419350.6 Intensity)
- TMEM39A (transmembrane protein 39A): (cell type enriched, 97326.2 Intensity)
- MARCKSL1: (cell type enhanced, 34873834.7 Intensity)
- ADNP (activity dependent neuroprotector homeobox): (cell type enhanced, 35637755.6 Intensity)
- BTG1: (cell type enriched, 1021172.8 Intensity)
- RASL12 (RAS like family 12): (group enriched, 914626.6 Intensity)
- ICE1: (group enriched, 362798.9 Intensity)
- ZC4H2: (group enriched, 7966.1 Intensity)
- P3H4: (cell type enhanced, 1055271.7 Intensity)
- EPSTI1: (group enriched, 112558.3 Intensity)
- TBCCD1: (cell type enriched, 133749.3 Intensity)
- CCNB1: (cell type enriched, 1601163.6 Intensity)
- EFCAB13: (cell type enriched, 326444.4 Intensity)
- JOSD2 (Josephin domain containing 2): (group enriched, 253905.4 Intensity)
- HMGN5: (cell type enhanced, 815421.9 Intensity)
- SLCO3A1: (cell type enhanced, 63363.4 Intensity)
- RNF169: (cell type enhanced, 685105.2 Intensity)
- CRACD (capping protein inhibiting regulator of actin dynamics): (cell type enhanced, 1469295.4 Intensity)
- MARF1: (cell type enriched, 182126.4 Intensity)
- SPHKAP: (group enriched, 9043495.1 Intensity)
- ATG14 (autophagy related 14): (cell type enhanced, 56605.7 Intensity)
- DCBLD2: (group enriched, 99047.7 Intensity)
- KIF7: (group enriched, 147670.0 Intensity)
- SPAG5: (group enriched, 823540.3 Intensity)
- C1orf174: (group enriched, 769262.9 Intensity)
- RPRD1A: (cell type enhanced, 14079669.5 Intensity)
- FAM32A: (cell type enhanced, 811950.7 Intensity)
- CENPT: (cell type enriched, 49666.0 Intensity)
- PRKD1 (protein kinase D1): (cell type enhanced, 2927264.7 Intensity)
- CYP17A1: (group enriched, 5000883.5 Intensity)
- BRF2: (group enriched, 58176.7 Intensity)
- CBX1: (cell type enhanced, 10617213.0 Intensity)
- FANCE: (group enriched, 204243.9 Intensity)
- SHCBP1: (group enriched, 236033.2 Intensity)
- KIF15 (kinesin family member 15): (group enriched, 820477.8 Intensity)
- ARHGAP31: (cell type enhanced, 4121027.4 Intensity)
- FKBP7: (cell type enhanced, 10711758.1 Intensity)
- NOTCH2: (cell type enhanced, 1527471.4 Intensity)
- C11orf58: (cell type enhanced, 3838491.0 Intensity)
- CEP192: (cell type enhanced, 5943315.7 Intensity)
- APOBEC3F (apolipoprotein B mRNA editing enzyme catalytic subunit 3F): (cell type enhanced, 12185769.1 Intensity)
- LDB1: (group enriched, 238917.0 Intensity)
- PHF2: (cell type enhanced, 4202896.0 Intensity)
- ORC6: (cell type enriched, 152016.1 Intensity)
- REST: (group enriched, 23166.6 Intensity)
- DHH (desert hedgehog signaling molecule): (group enriched, 107091.5 Intensity)
- REV3L: (cell type enriched, 3230905.3 Intensity)
- GTF2F1: (cell type enhanced, 5020194.9 Intensity)
- SCMH1: (group enriched, 4938.7 Intensity)
- CCDC102A: (cell type enhanced, 1662616.7 Intensity)
- METTL21A (methyltransferase 21A, HSPA lysine): (group enriched, 140762.4 Intensity)
- SSRP1: (cell type enhanced, 87147589.3 Intensity)
- TMEM201: (cell type enhanced, 805943.0 Intensity)
- WIPF3: (group enriched, 20765194.6 Intensity)
- NRIP1: (cell type enhanced, 40826.3 Intensity)
- CDK16: (cell type enhanced, 8608772.9 Intensity)
- ESPL1: (cell type enriched, 512518.5 Intensity)
- UHRF2: (cell type enhanced, 2706638.5 Intensity)
- IRX5 (iroquois homeobox 5): (cell type enriched, 170843.0 Intensity)
- CHAF1A: (cell type enriched, 593452.2 Intensity)
- ALKBH2: (group enriched, 79310.8 Intensity)
- LAMA1: (group enriched, 21161857.0 Intensity)
- SLBP: (cell type enhanced, 589506.5 Intensity)
- MED27: (cell type enhanced, 1142775.5 Intensity)
- ZNF629: (cell type enhanced, 511655.8 Intensity)
- POLA2: (group enriched, 1410495.6 Intensity)
- NBN: (cell type enhanced, 11980277.0 Intensity)
- DNTTIP1: (group enriched, 695323.7 Intensity)
- COX16: (cell type enhanced, 466688.2 Intensity)
- DIDO1 (death inducer-obliterator 1): (cell type enhanced, 47142718.1 Intensity)
- GPX7: (cell type enhanced, 2224492.2 Intensity)
- HNRNPCL2: (group enriched, 331875.5 Intensity)
- TMEM259: (cell type enhanced, 278658.1 Intensity)
- POLI: (cell type enhanced, 1270039.9 Intensity)
- FGD1 (FYVE, RhoGEF and PH domain containing 1): (cell type enriched, 412593.7 Intensity)
- KCTD15: (group enriched, 228020.9 Intensity)
- LGALS3BP: (group enriched, 229136849.7 Intensity)
- ZNF649: (cell type enriched, 13026.3 Intensity)
- DRC3: (group enriched, 1736986.9 Intensity)
- NSD1 (nuclear receptor binding SET domain protein 1): (group enriched, 39953.8 Intensity)
- TRAPPC6A: (group enriched, 824819.6 Intensity)
- BCL2L11: (cell type enhanced, 11938217.5 Intensity)
- IPO8: (cell type enhanced, 22358279.1 Intensity)
- NASP: (cell type enhanced, 70238824.2 Intensity)
- DALRD3 (DALR anticodon binding domain containing 3): (group enriched, 92004.9 Intensity)
- SRFBP1: (cell type enhanced, 867825.0 Intensity)
- ZFAND1: (cell type enhanced, 901738.4 Intensity)
- SLC44A5: (group enriched, 47416.5 Intensity)
- ADAMTS15: (cell type enriched, 177005.4 Intensity)
- TTC28: (cell type enhanced, 5627260.2 Intensity)
- ZSCAN26: (group enriched, 101856.0 Intensity)
- S100PBP: (group enriched, 824776.7 Intensity)
- XTBD1: (cell type enhanced, 974864.5 Intensity)
- RAI1: (group enriched, 439863.6 Intensity)
- ECE1: (group enriched, 5587349.7 Intensity)
- NR5A2: (group enriched, 278206.0 Intensity)
- ZKSCAN8: (group enriched, 396375.7 Intensity)
- KIF20A: (cell type enriched, 7785562.4 Intensity)
- PCGF1 (polycomb group ring finger 1): (cell type enriched, 176134.4 Intensity)
- SALL2: (cell type enhanced, 303709.8 Intensity)
- DHX34 (DExH-box helicase 34): (cell type enhanced, 5822770.9 Intensity)
- NME4: (cell type enriched, 10533931.5 Intensity)
- CCNB2: (cell type enriched, 142201.3 Intensity)
- ZXDC: (group enriched, 6611.5 Intensity)
- GLB1L2: (group enriched, 1182227.9 Intensity)
- CRLS1: (cell type enriched, 134639.0 Intensity)
- HSF2: (cell type enriched, 5217.9 Intensity)
- NELFE: (cell type enhanced, 8150273.1 Intensity)
- DDA1: (group enriched, 1029277.2 Intensity)
- FOXN3: (cell type enriched, 157008.6 Intensity)
- MOB1B: (group enriched, 21508827.6 Intensity)
- ZNF584: (cell type enriched, 93106.3 Intensity)
- PHF23: (group enriched, 808586.5 Intensity)
- RNF139: (group enriched, 794860.9 Intensity)
- MGARP (mitochondria localized glutamic acid rich protein): (cell type enriched, 20645696.4 Intensity)
- CALB2: (group enriched, 25445670.1 Intensity)
- ARHGEF5: (cell type enhanced, 7017791.4 Intensity)
- HDGFL2: (cell type enhanced, 16656171.6 Intensity)
- ZNF747 (zinc finger protein 747): (group enriched, 17592.3 Intensity)
- KAZN: (cell type enhanced, 2517376.7 Intensity)
- MCM8 (minichromosome maintenance 8 homologous recombination repair factor): (cell type enriched, 9289.4 Intensity)
- ELK1: (group enriched, 5326532.8 Intensity)
- BCL9L: (cell type enhanced, 2291577.4 Intensity)
- POLR1G: (cell type enhanced, 1797379.5 Intensity)
- CASTOR2: (group enriched, 981260.0 Intensity)
- RAD51D: (cell type enriched, 51803.1 Intensity)
- PAPOLG: (cell type enhanced, 254769.3 Intensity)
- TYW1: (group enriched, 490393.4 Intensity)
- ZNF672: (cell type enhanced, 389836.7 Intensity)
- ZNF70: (cell type enriched, 61573.7 Intensity)
- RCC2 (regulator of chromosome condensation 2): (cell type enhanced, 84703167.1 Intensity)
- ZBTB5: (cell type enriched, 39751.7 Intensity)
- TXNL4B: (cell type enhanced, 453775.9 Intensity)
- PSEN1: (cell type enhanced, 726186.5 Intensity)
- RRM1: (cell type enhanced, 14607426.4 Intensity)
- EEF1AKMT2: (group enriched, 349547.0 Intensity)
- ARID2: (cell type enhanced, 5932423.0 Intensity)
- DHFR: (cell type enhanced, 3145367.5 Intensity)
- ZNF91: (group enriched, 1033928.9 Intensity)
- CYP19A1: (cell type enriched, 726933.4 Intensity)
- TTC14: (cell type enriched, 82765.9 Intensity)
- BCL7C: (cell type enhanced, 817043.8 Intensity)
- AJM1: (group enriched, 14022445.9 Intensity)
- MAD2L1: (cell type enhanced, 4777959.3 Intensity)
- BAHD1: (cell type enriched, 70906.3 Intensity)
- ARHGAP11A: (cell type enriched, 8424.7 Intensity)
- SIKE1: (cell type enhanced, 1569395.2 Intensity)
- INHBB: (cell type enriched, 120690.8 Intensity)
- PRKAR2B (protein kinase cAMP-dependent type II regulatory subunit beta): (cell type enhanced, 174852996.5 Intensity)
- FANCL: (group enriched, 16263.7 Intensity)
- ZNF853 (zinc finger protein 853): (cell type enriched, 3455.0 Intensity)
- ZNF14 (zinc finger protein 14): (cell type enriched, 51500.4 Intensity)
- HAT1: (cell type enhanced, 2814025.4 Intensity)
- PHEX: (cell type enriched, 34798232.1 Intensity)
- KIF4A: (cell type enhanced, 6268496.9 Intensity)
- ZBTB12: (cell type enriched, 414191.6 Intensity)
- CDYL: (cell type enhanced, 427785.7 Intensity)
- CENPF: (group enriched, 361029.7 Intensity)
- CENPK: (cell type enriched, 139077.4 Intensity)
- VHL: (group enriched, 77221.3 Intensity)
- CDIN1: (group enriched, 239679.4 Intensity)
- DCK (deoxycytidine kinase): (group enriched, 4424869.3 Intensity)
- NCOA6: (group enriched, 1709734.8 Intensity)
- MAGED4: (cell type enhanced, 2514935.7 Intensity)
- HMBOX1: (cell type enhanced, 1021046.2 Intensity)
- HMMR: (cell type enriched, 253070.0 Intensity)
- MCM2: (group enriched, 96849840.2 Intensity)
- YAE1: (group enriched, 158106.9 Intensity)
- GSE1 (Gse1 coiled-coil protein): (group enriched, 852022.6 Intensity)
- SSBP3: (group enriched, 619721.8 Intensity)
- MCM7: (group enriched, 152117430.8 Intensity)
- SH2D4A: (cell type enhanced, 2953035.3 Intensity)
- NCOA3: (cell type enhanced, 765579.8 Intensity)
- SPINDOC: (cell type enhanced, 3568680.9 Intensity)
- PHC1: (group enriched, 31029.2 Intensity)
- ELMOD1: (group enriched, 650300.9 Intensity)
- KIAA1210: (group enriched, 783969.6 Intensity)
- ITPA (inosine triphosphatase): (cell type enhanced, 3337211.0 Intensity)
- PAGR1: (cell type enriched, 218224.5 Intensity)
- NOL8: (cell type enhanced, 1447780.9 Intensity)
- WFIKKN2: (group enriched, 21562.3 Intensity)
- BTBD2: (cell type enhanced, 1089089.0 Intensity)
- ZNF740: (cell type enriched, 102890.4 Intensity)
- ZNF462: (group enriched, 105094.7 Intensity)
- EAPP: (group enriched, 483754.2 Intensity)
- GTF2IRD2B: (cell type enriched, 433045.1 Intensity)
- C1D: (group enriched, 2093000.8 Intensity)
- ABL1: (group enriched, 1600002.7 Intensity)
- MAPKBP1: (cell type enhanced, 1041516.6 Intensity)
- PAN3: (group enriched, 425204.5 Intensity)
- FAM110C: (group enriched, 3769.9 Intensity)
- ZWINT (ZW10 interacting kinetochore protein): (group enriched, 271539.4 Intensity)
- CDCA5: (cell type enriched, 204236.8 Intensity)
- BLZF1: (group enriched, 209156.2 Intensity)
- FRG1 (FSHD region gene 1): (cell type enhanced, 3402516.8 Intensity)
- ZNF865: (group enriched, 171545.4 Intensity)
- BTRC: (group enriched, 42712.1 Intensity)
- CCDC25: (cell type enhanced, 965047.0 Intensity)
- SLC66A2: (group enriched, 74486.9 Intensity)

Gene class: Elevated expression in Granulosa cells (cell type (protein))
